Gene list: noiseinduced
Species: Homo sapiens
Database: Harmonizome dataset GeneRIF Biological Term Annotations
Set type: biological term
Association: gene-biological term associations from literature-supported statements describing functions of genes
Measurement: association by literature curation

Genes (22):
PON2, ACE, SORT1, KCNE1, NTF3, DNMT1, GSTT1, HSPA1A, GSTM1, KCNQ4, HSPA4, GSTP1, CDH23, KCNQ1, CAT, GRHL2, HSPA1L, SLC12A2, IL6, GJB2, SOD1, HSPA1B
